regulation of cilium assembly
Sus scrofa, Gene Ontology annotations

Any process that modulates the frequency, rate or extent of cilium assembly.

Identifier: GO:1902017
Synonyms: regulation of ciliogenesis
Parent terms: is a regulation of plasma membrane bounded cell projection assembly; is a regulation of organelle assembly
Regulates: regulates cilium assembly
Child terms with annotated genes: positive regulation of cilium assembly (24); negative regulation of cilium assembly (18); regulation of non-motile cilium assembly (5); regulation of motile cilium assembly (2)
Aspect: biological process
Evidence codes: IBA biological aspect of ancestor; IEA electronic annotation; ISS sequence or structural similarity

Genes annotated directly (7):
- A0A5G2R996: involved in, IBA
- ATG5 (autophagy related 5): involved in, IEA; ISS
- DCDC2 (doublecortin domain containing 2): involved in, IBA; IEA
- MCIDAS (multiciliate differentiation and DNA synthesis associated cell cycle protein): involved in, ISS; IEA
- ODF2 (outer dense fiber of sperm tails 2): involved in, IBA
- RAB11A (RAB11A, member RAS oncogene family): involved in, ISS; IEA
- SYNE2 (spectrin repeat containing nuclear envelope protein 2): involved in, IBA

Genes annotated directly: involved in, IEA (13):
ARF4, ATG3, CDKL5, CNTROB, DYNC2LI1, DYNLT2B, IFT20, IFT88, MAPK15, ODAD3, RAB11FIP3, RABEP2, SDCCAG8

Further genes annotated to more specific terms (39):
- ARHGAP35 (Rho GTPase activating protein 35)
- CCDC88A (coiled-coil domain containing 88A)
- CCP110 (centriolar coiled-coil protein 110)
- CDK10 (cyclin dependent kinase 10)
- CEP120 (centrosomal protein 120)
- CEP135 (centrosomal protein 135)
- CEP97 (centrosomal protein 97)
- CROCC (ciliary rootlet coiled-coil, rootletin)
- CUL3 (cullin 3)
- FUZ (fuzzy planar cell polarity protein)
- GDI2 (GDP dissociation inhibitor 2)
- HAP1 (huntingtin associated protein 1)
- KATNIP (katanin interacting protein)
- KCTD10 (potassium channel tetramerization domain containing 10)
- KIF24 (kinesin family member 24)
- LIMA1 (LIM domain and actin binding 1)
- LIMK2 (LIM domain kinase 2)
- LUZP1 (leucine zipper protein 1)
- MARCHF7 (membrane associated ring-CH-type finger 7)
- MARK4 (microtubule affinity regulating kinase 4)
- MNS1 (meiosis specific nuclear structural 1)
- MPHOSPH9 (M-phase phosphoprotein 9)
- ODF2L (outer dense fiber of sperm tails 2 like)
- PPP1R35 (protein phosphatase 1 regulatory subunit 35)
- RABL3 (RAB, member of RAS oncogene family like 3)
- RBX1 (ring-box 1)
- SAXO1 (stabilizer of axonemal microtubules 1)
- SEPTIN7 (septin 7)
- SEPTIN9 (septin 9)
- TAPT1 (transmembrane anterior posterior transformation 1)
- TBC1D30 (TBC1 domain family member 30)
- TBC1D7 (TBC1 domain family member 7)
- TESK1 (testis associated actin remodelling kinase 1)
- TMEM216 (transmembrane protein 216)
- TRIM32 (tripartite motif containing 32)
- WDR44 (WD repeat domain 44)
- WRAP73 (WD repeat containing, antisense to TP73)
- YAP1 (Yes1 associated transcriptional regulator)
- ZMYND10 (zinc finger MYND-type containing 10)
